GO term: iron import into the mitochondrion
Species: Macaca mulatta
Database: Gene Ontology annotations
Description: The process in which iron is transported from the cytosol into the mitochondrial matrix.
Identifier: GO:0048250
Synonyms: mitochondrial iron cation transmembrane transport; mitochondrial iron transport
Parent terms: is a iron ion transmembrane transport
Aspect: biological process
Evidence codes: IBA biological aspect of ancestor; IEA electronic annotation

Genes annotated directly (2):
- SLC25A28 (solute carrier family 25 member 28): involved in, IBA
- SLC25A37 (solute carrier family 25 member 37): involved in, IBA; IEA
